UQCRFS1
Homo sapiens, miEAA, NPInter mature

microRNAs (94):
- hsa-miR-2053
- hsa-miR-373-3p
- hsa-miR-148b-3p
- hsa-miR-195-3p
- hsa-miR-212-3p
- hsa-miR-138-2-3p
- hsa-miR-505-3p
- hsa-miR-26a-2-3p
- hsa-miR-421
- hsa-miR-380-3p
- hsa-miR-511-5p
- hsa-miR-569
- hsa-miR-302c-3p
- hsa-miR-200a-3p
- hsa-miR-1305
- hsa-miR-507
- hsa-miR-23b-3p
- hsa-miR-136-3p
- hsa-miR-372-3p
- hsa-miR-615-3p
- hsa-miR-520d-3p
- hsa-miR-550a-3p
- hsa-miR-590-3p
- hsa-miR-2054
- hsa-miR-520f-3p
- hsa-miR-557
- hsa-miR-520e-3p
- hsa-miR-3143
- hsa-miR-655-3p
- hsa-miR-183-3p
- hsa-miR-200b-3p
- hsa-miR-548n
- hsa-miR-610
- hsa-miR-600
- hsa-miR-19a-3p
- hsa-miR-493-3p
- hsa-miR-532-3p
- hsa-miR-543
- hsa-miR-499a-3p
- hsa-miR-4307
- hsa-miR-578
- hsa-miR-32-3p
- hsa-miR-450b-3p
- hsa-miR-323a-3p
- hsa-miR-518a-3p
- hsa-miR-3136-5p
- hsa-miR-520a-3p
- hsa-miR-643
- hsa-miR-622
- hsa-miR-205-3p
- hsa-miR-302e
- hsa-miR-551b-3p
- hsa-miR-302a-3p
- hsa-miR-488-3p
- hsa-miR-23a-3p
- hsa-miR-130a-3p
- hsa-miR-1226-3p
- hsa-miR-187-3p
- hsa-miR-548l
- hsa-miR-21-3p
- hsa-miR-550a-5p
- hsa-miR-548k
- hsa-miR-10a-3p
- hsa-miR-302b-3p
- hsa-miR-512-3p
- hsa-miR-367-3p
- hsa-miR-409-3p
- hsa-miR-520b-3p
- hsa-miR-1297
- hsa-miR-1257
- hsa-miR-148a-3p
- hsa-miR-365a-3p
- hsa-miR-514b-3p
- hsa-miR-1282
- hsa-miR-132-3p
- hsa-miR-4272
- hsa-miR-607
- hsa-miR-514a-3p
- hsa-miR-302d-3p
- hsa-miR-527
- hsa-miR-4302
- hsa-miR-26b-3p
- hsa-miR-630
- hsa-miR-106b-3p
- hsa-miR-4293
- hsa-miR-33a-3p
- hsa-miR-23c
- hsa-miR-641
- hsa-miR-200c-3p
- hsa-miR-16-2-3p
- hsa-miR-520c-3p
- hsa-miR-186-3p
- hsa-miR-19b-1-5p
- hsa-miR-152-3p
